CDK7
Homo sapiens, Harmonizome dataset Pathway Commons Protein-Protein Interactions

cyclin-dependent kinase 7. The protein encoded by this gene is a member of the cyclin-dependent protein kinase (CDK) family. CDK family members are highly similar to the gene products of Saccharomyces cerevisiae cdc28, and Schizosaccharomyces pombe cdc2, and are known to be important regulators of cell cycle progression. This protein forms a trimeric complex with cyclin H and MAT1, which functions as a Cdk-activating kinase (CAK). It is an essential component of the transcription factor TFIIH, that is involved in transcription initiation and DNA repair. This protein is thought to serve as a direct link between the regulation of transcription and the cell cycle. [provided by RefSeq, Jul 2008] (NCBI Entrez Gene Database, 1022)

Link: http://www.ncbi.nlm.nih.gov/gene/1022
Set type: interacting protein
Association: protein-protein associations from low-throughput or high-throughput protein-protein interaction data
Measurement: association by data aggregation

Genes (530):
A2M, AAK1, ABL1, ABL2, ACOX3, ACTB, ACTBL2, ACTC1, ACTG2, ACTN4, ACVR1, ACVR1B, ACVR2B, ADAM28, ADCK1, ADK, AFDN, AFF4, AHRR, ALDOA, ALPK3, ALYREF, ANAPC5, ANAPC7, ANP32A,
ANXA2, AP2A1, AP2A2, AP2B1, AP2M1, AP3B2, AP3D1, APP, AR, ARAF, ARHGAP17, ARHGAP21, ARHGEF11, ARHGEF12, ARHGEF6, ARPC5L, ARR3, ARRB1, ARRB2, ATAD3B, ATF2, ATM, ATP2B4, ATP5F1A, ATP5F1B,
ATP5F1C, ATR, AURKA, AURKB, AZI2, BCLAF1, BLK, BMP2K, BMPR1A, BOLA2, BRAF, BRCA1, BRD3, BRD4, BSN, BTK, C1QBP, C2CD5, CAD, CALM1, CAMK2A, CAMK2B, CAMK2D, CAMK2G, CAMKK2,
CAPN1, CAPZA1, CAPZA2, CCNA1, CCNA2, CCNB1, CCNB2, CCND1, CCND2, CCND3, CCNE1, CCNE2, CCNH, CCNJ, CCT2, CCT6A, CDC20, CDC37, CDK1, CDK11B, CDK12, CDK13, CDK19, CDK2, CDK3,
CDK4, CDK5, CDK6, CDK9, CDKN1A, CDKN1B, CDKN1C, CDT1, CENPF, CFL1, CHUK, CKS1B, CKS2, CLIC1, CLK1, CLNS1A, CLTA, CLTB, COPRS, COQ8A, CPNE1, CREBBP, CSK, CSN2, CSNK1A1,
CSNK1A1L, CSNK1D, CSNK1E, CSNK1G1, CSNK1G2, CSNK1G3, CSNK2A1, CSNK2A2, CSNK2B, CTDP1, CTNNA1, CTNND1, CTPS1, CTTN, CUL5, CUX1, DBN1, DCD, DCK, DCTPP1, DDR1, DDX1, DDX3X, DDX5, DGKE,
DGKZ, DHX15, DKC1, DOK1, DOK2, DYNC1H1, DYRK1A, E2F1, EEF1A1, EEF1A2, EEF2, EFTUD2, EIF2AK1, EIF2AK4, EIF3J, EIF4B, EP300, EPB41L3, EPHA2, EPHA5, EPHA7, EPHB1, EPHB2, EPHB3, EPHB4,
ERCC2, ERCC3, ERCC5, ERH, ESR1, FASN, FBL, FER, FES, FGFR1, FGR, FLNA, FRYL, FYN, G3BP1, G3BP2, GAK, GAPDH, GAPVD1, GFPT1, GMNN, GOLGA2, GRAMD1A, GSK3A, GSK3B,
GSN, GTF2E1, GTF2E2, GTF2F1, GTF2F2, GTF2H1, GTF2H2, GTF2H3, GTF2H4, GTF2H5, H1-1, H1-10, H1-2, H2AC21, H2AX, H2BC17, HCK, HDAC2, HIPK1, HLA-DQA1, HNRNPA0, HNRNPA1, HNRNPC, HNRNPD, HNRNPF,
HNRNPH1, HNRNPH2, HNRNPK, HNRNPM, HNRNPR, HNRNPU, HRNR, HSD17B4, HSP90AA1, HSP90AB1, HSPA1B, HSPA1L, HSPA5, HSPA6, HSPA8, HTATSF1, IGF1R, IGF2BP1, ILF3, INPPL1, INSR, JAK1, JAK2, KCNAB1, KIT,
KPNB1, LASP1, LBR, LEO1, LIMA1, LIMK1, LIMK2, LRP11, LSM14A, LYN, MAP1B, MAP2K2, MAP3K1, MAP3K11, MAP3K14, MAP3K2, MAP3K3, MAP3K4, MAP3K7, MAP4K2, MAP4K5, MAPK1, MAPK14, MAPK15, MAPK3,
MAPK6, MAPK9, MARK1, MARK2, MARK3, MARK4, MASP1, MBP, MCM2, MCM3, MCM7, MED21, MELK, MLLT1, MNAT1, MOB1A, MTA1, MTOR, MYH10, MYH9, MYL6, MYO1C, MYOCD, NAA10, NAP1L1,
NCBP1, NCBP2, NCK2, NEK11, NEK6, NEK9, NKTR, NLK, NOLC1, NONO, NOP10, NOP56, NPM1, NQO2, NR5A1, NSUN2, NTRK1, NUCLEOLIN, P4HB, PABPC1, PABPC3, PABPC4, PAK4, PAK5, PCGF6,
PDE4A, PDE4D, PDHA1, PDPK1, PFKFB3, PHKA2, PHKG2, PIK3C2A, PIP4K2C, PKM, PKMYT1, PKN1, PKN3, PLK1, PLK4, POLR1A, POLR1B, POLR1C, POLR1F, POLR2A, POLR2B, POLR2C, POLR2D, POLR2E, POLR2F,
POLR2G, POLR2H, POLR2I, POLR2J, POLR2K, POLR2L, POTEKP, PPIA, PPM1A, PPM1B, PPP1R12A, PPP2R1A, PRKAA1, PRKAB1, PRKAB2, PRKCA, PRKCB, PRKCD, PRKCG, PRKCI, PRKCQ, PRKD2, PRKDC, PRMT1, PRMT5,
PRP4K, PTBP1, PTK2, PTK2B, PTPN18, RAB11FIP5, RANGAP1, RARA, RARG, RBL1, RBL2, RBM10, RIPK2, ROCK2, RPA1, RPA2, RPA3, RPL11, RPL12, RPL14, RPL15, RPL18, RPL19, RPL21, RPL22,
RPL26, RPL28, RPL3, RPL30, RPL31, RPL35, RPL35A, RPL36, RPL4, RPL6, RPL7, RPL7A, RPLP0, RPLP1, RPLP2, RPN2, RPS13, RPS17, RPS19, RPS3, RPS3A, RPS4X, RPS6, RPS6KA1, RPS6KA2,
RPS6KA3, RPS6KA4, RPS6KA6, RPS7, RPS8, RUVBL2, S100A9, SACK1A, SAG, SCYL2, SDC3, SDHA, SEC16A, SERBP1, SF3B1, SF3B2, SF3B3, SFPQ, SGK1, SHC1, SIK2, SIK3, SKP2, SLK, SMAD1,
SNRPD1, SNRPD2, SPEG, SPIN1, SPIN3, SPINDOC, SPTAN1, SPTBN1, SRC, SRPK1, SRPK2, SRRM2, SSB, STAT1, STK16, STK38, SUPT5H, SYK, TAB1, TAF7, TANK, TAOK1, TAOK3, TBK1, TBKBP1,
TCEA1, TCOF1, TEC, TESK2, TGFBR1, THRA, THRAP3, TMEM94, TMOD3, TMPO, TMX1, TNFRSF14, TNIK, TNK1, TNK2, TP53, TRIM28, TRPV4, TTN, TUBA1A, TUBA1B, TUBA1C, TUBA3C, TUBA4A, TUBA8,
TUBB2A, TUBB3, TUBB4A, TUBB4B, TYK2, UBA52, UBB, UBC, UBE2D1, UBR5, ULK3, UVSSA, VCP, VDR, VIM, VPS35, WDR26, WDR77, WEE1, XRCC5, XRCC6, YBX1, YBX3, YES1, YWHAB,
YWHAE, YWHAG, YWHAH, YWHAQ, ZRANB2
